GOBP_ADAPTIVE_IMMUNE_RESPONSE
Mus musculus, MSigDB 2026.2.Mm, GO biological process

adaptive immune response

Exact source: GO:0002250

Members (522):
Il1r1 Kdm5d Irf1 Pf4 Igha Clec4n Aicda Il23a Gimap5 Ccr6 Il4i1 Hspa8 Clec4g Il27 Tnfrsf21 Ighv1-42 Ighv1-58 Ighv2-6 Nckap1l C3 B2m Ccr7 Pnp Fas Clec7a
Brd2 Nmur1 Sectm1a Ighv1-11 Ighv1-7 Ighv1-66 Ighv8-4 Notch1 H2-M2 H2-Q6 Gm13276 Tnfsf13 Brd4 Ighv2-9 Cd8b1 Bmx Iglc1 Nbn Cd46 Ighv3-5 Ighv1-85 Gadd45g Lig4 Ighv5-12-4 Il12rb1
C1ra Trav9d-1 Kmt5b Trav6d-4 Nfkbid Trav6-1 P2rx7 Exo1 Ighv3-8 Cracr2a Prkaa1 Ighv8-11 Ctsh Hlx Fcgr2b Tbx21 Otud5 Trav6n-6 Ifna1 Ighv3-1 Ighv3-6 Il12b Tyk2 Ripk3 Ahr
Stat3 Ada Nsd2 Il18r1 Tap2 C1s2 Jchain Jak3 Itk Ighv1-55 Ighg2b Il12a H2-T23 Ifnb1 H2-DMa Tfrc C4b Azgp1 Ephb2 Fut7 Ighv2-2 Ighv1-82 Rag1 Ighv9-3 Trav6-7-dv9
Bach2 Muc4 Ighv1-77 Traf6 Ung Cd19 Btla Prdm16 Klhl6 Fzd5 Slc22a13 Slfn2 Foxj1 Il4 Il4ra Il6 Shld3 Sema4a Xcl1 Il9r Il2 Map3k7 Il33 Ighv1-72 Mtor
Cd44 Lag3 Pycard Kmt5c Crp Sirt1 Vamp8 Mapk3 Fcgr4 Vegfa Zc3h12a Spn Prkcd Ifna5 Ighv1-75 Alox15 Msh6 Loxl3 Bcl10 Ighv1-84 Ighv1-47 Stx7 Il10 Ighv1-5 Ighv1-43
Mir181b-2 Ighv6-3 Ighv2-7 C1qb Cd74 C4bp Ighv2-3 4930438A08Rik Rc3h2 Trav6-5 Iglc2 Cd226 Akirin2 Fcmr Atad5 Ighv1-63 Mir301 Ighv8-9 Cd40 Ighv1-50 Stat5a Ifnk Sectm1b Smad7 Nedd4
Cr1l Ighv1-26 Cd7 Ighv8-8 Stat6 Prkcq Ighv14-3 Cd4 C1qc Zp3 Klhl22 Exosc3 Mir326 Ighv1-53 Il27ra Rnf168 Entpd7 Il1b Ighv12-3 Adam17 Cd55 Cd24a Ighv14-2 Anxa1 H2-M11
Ighv10-1 Trav6n-7 Ighv8-6 Btk Stxbp2 Traf3ip2 Hspd1 Tgfb1 Ighv1-39 Dusp10 6030468B19Rik Foxp3 Cyrib Ppp3cb Shld2 C1s1 Raet1e AI182371 Skap1 Ripk2 Ifne Trav12-1 Ighv1-23 Gzmb Socs5
Hc Cfh Nfkb2 Rif1 Klrd1 Il9 Nfkbiz Dennd1b Ifna11 Hmgb1 Trav12-3 Fadd Kcnj8 Fcer2a Tnfsf13b Unc13d Ighv1-24 Sash3 Fbxo38 Il2rb Trav6d-5 Clcf1 H60c Cd1d1 Il1rl2
Ly9 Trav12-2 Gfus Rc3h1 Prf1 Ighv2-9-1 Cd27 Serpinb9b Ifna13 Ighv1-62-3 Ighv9-1 Ighv1-78 Tec Slc15a4 Hpx Gata3 Susd4 Vsir Mlh1 Il1rl1 H2-T24 Ighd Ighv1-64 Nectin2 Havcr2
Tnfrsf11a H2-Q10 Ifna2 Snap23 Ighv8-13 Igkc Ighv1-12 Ighv6-6 H2-T3 Malt1 Fcgr1 Fcgr3 Gm13283 Ifnab Ceacam1 Ighv5-17 Cd40lg Il20rb Tnfsf18 Ighv10-3 Ifna14 Cd69 Exosc6 Aplf Syk
Cd55b Myd88 Serpinb9 Hprt1 Relb Ccl19 Ighv5-16 Pla2g4a Il6st Il6ra Ascl2 Trex1 Tnfrsf1b Ighv14-4 Rnf8 Myo1g Ighv1-81 Ighv13-2 Ighv9-2 Traf2 Trav9-1 Ndfip1 Ager Xrcc4 Zbtb46
H2-M9 Txk Trav6d-7 Trav6n-5 Ighv6-4 Ighv11-2 Jam3 Csf2rb2 Ifna16 Cd274 Ifna6 Lyst Mir181b-1 Dpp4 H2-M1 Zbtb1 C1rb Tnfrsf14 Ifna15 Bcl3 Mif Hmces Eif2ak4 C3ar1 Usp5
Samsn1 Msh2 Tnfsf4 Arid5a Rtkn2 Swap70 Lao1 Ighv1-34 Trav15-1-dv6-1 Ighv5-6 Trav9n-4 Aire H2-K1 Ighv8-5 Phb1 Ighv16-1 Pms2 Treml4 Gimap3 Ifng Parp3 Jak2 Csf2rb Ptprc Nmu
Cd81 Rsad2 Ighv1-76 Il12rb2 Ighv2-5 Zbtb7b Ighv1-22 Lta Cd80 Tnf Inpp5d Jag1 Pkn1 Ighv1-56 Trav9-4 Dusp22 Ctss Ighv5-4 Gm42742 C4a Rorc Ighv1-31 Il17ra Ighv5-12 Fcer1a
Rab27a Il18bp Arg1 Ighv8-12 Cd28 Tmem98 Cd160 Slc11a1 Ighv1-16 Ighv1-61 Ighv1-15 Adcy7 Clec4d Opa1 Mef2c Ighg3 Ighv9-4 Bcl6 Raet1d Tnfrsf13c Ifna4 Ighv3-4 Ifna7 Irf4 Ep300
Hfe C2 Icosl H2-M3 Trav9-2 Spag6l Ywhag Rora Ighv8-2 Prkcz Tcirg1 Ighv6-5 Emp2 Ighe Il13ra2 Slamf1 Ighv4-1 Ighv3-3 Ctsc Stat4 Nlrp10 Mr1 Ifna9 Iglc3 Ighv2-4
Stx11 Syvn1 Irf7 H2-M10.1 Il7r Ighv1-80 Tnfaip3 Ighv5-9 Trav6d-3 Trav17 Cd70 Gpr183 Icam1 Ighv2-6-8 Ephb6 Lef1 Trp53bp1 C1qa Nlrp3 Ighv6-7 Nod2 Tsc1 Pdcd1 Ebag9 Pcyt1a
Ufl1 Trpm4 Pirb Gm13275 Ccr2 Mad2l2 Ifna12 Ptpn6 Il18 H60b Igll1 Supt6 Ighv14-1 Shld1 Ighv1-67 Trav9d-4 Il23r Ighv1-54 Ighg1 Card9 Fcer1g H2-Q7 Ighv11-1 Ercc1 Slamf6
Was Ighv1-4 Lgals1 Fcrlb Batf Trem2 Paxip1 Gzmm Cr2 Hras H2-D1 Rftn1 Pvr Ighg2c Cx3cr1 Gm13271 Zdhhc9 Trav6-2 Zp3r Cd8a Sanbr Ighm
